Organism: Mus musculus
Source: TISSUES (Jensen lab), knowledge channel; confidence from 1 to 5
Aspect: BrendaTissueOBO

Genes annotated directly: confidence 4, UniProtKB-RC (37):
- Anks1b (ankyrin repeat and sterile alpha motif domain containing 1B)
- Apod (apolipoprotein D)
- Arpp21 (cyclic AMP-regulated phosphoprotein, 21)
- Asf1b (anti-silencing function 1B histone chaperone)
- Cdadc1 (cytidine and dCMP deaminase domain containing 1)
- Celf1 (CUGBP, Elav-like family member 1)
- Clptm1l (CLPTM1-like)
- Cpq (carboxypeptidase Q)
- Crtac1 (cartilage acidic protein 1)
- Ctr9 (CTR9 homolog, Paf1/RNA polymerase II complex component)
- Dap3 (death associated protein 3)
- Dok4 (docking protein 4)
- Fam81a (family with sequence similarity 81, member A)
- Fem1b (fem 1 homolog b)
- Frmd3 (FERM domain containing 3)
- Gpbp1 (GC-rich promoter binding protein 1)
- Gpi1 (glucose-6-phosphate isomerase 1)
- Immp1l (IMP1 inner mitochondrial membrane peptidase-like (S. cerevisiae))
- Irf2bpl (interferon regulatory factor 2 binding protein-like)
- Krr1 (KRR1 small subunit processome component)
- Limd2 (LIM domain containing 2)
- Lmbrd1 (LMBR1 domain containing 1)
- Mga (MAX gene associated)
- Nadk2 (NAD kinase 2, mitochondrial)
- Nyap1 (neuronal tyrosine-phosphorylated phosphoinositide 3-kinase adaptor 1)
- Pfkp (phosphofructokinase, platelet)
- Phyhipl (phytanoyl-CoA hydroxylase interacting protein-like)
- Rgs17 (regulator of G-protein signaling 17)
- Rnf180 (ring finger protein 180)
- Rrp7a (ribosomal RNA processing 7 homolog A)
- Sgip1 (SH3-domain GRB2-like (endophilin) interacting protein 1)
- Shisa5 (shisa family member 5)
- Skp1 (S-phase kinase-associated protein 1)
- Steep1 (STING1 ER exit protein 1)
- Tmem167 (transmembrane protein 167)
- Zfp706 (zinc finger protein 706)
- Zfp90 (zinc finger protein 90)

Term: olfactory bulb
A bulbous anterior projection of the olfactory lobe that is the place of termination of the olfactory nerves and is especially well developed in lower vertebrates (as fishes).
Identifier: BTO:0000961
Parent terms: part of limbic system; part of olfactory lobe
